NR0B1 (nuclear receptor subfamily 0 group B member 1)
Homo sapiens, ChEA3 tissue library, all tissues

Content: genes co-expressed with the factor in samples of this tissue

Co-expressed genes (300):
NSF, OR7E28P, RAB22A, IL20RA, AC073135.3, CSNK1A1, CAMKK1, IFT80, SGCE, PTPRN, CTD-2272G21.2, KRT40, PTPN20, SLC60A1, AKR1B10, FATE1, SST, GSC, SCG5, GPRASP2, SCGN, NKX2-2, ERO1B, ATP8A2P2, ZNF284,
ADRA1D, PCSK1, INS, SLC30A8, G6PC2, NEUROD1, RP11-724O16.1, ZDHHC8BP, SYT14, SHISAL2B, C1QL2, CGRRF1, RFX6, SCG3, LOXHD1, SEC22B, NXF1, ERLN, CBLN4, RP11-193H5.7, WNT4, RP11-411B10.4, PRG4, ARMC1, ANO5,
PCSK2, GRP, SCGB2A1, MRAP2, FXYD6-FXYD2, BEX1, RBBP4P5, PPM1A, RAB3B, WDR20, ABCC8, SLC25A5P4, KCNK3, PAPSS2, DNAJC12, IAPP, TSPYL1, CHGB, PRELID3B, HSD17B14, MAFA, KMT2C, FITM2, AMER3, TTR,
RIN2, CACUL1, CYSTM1, C2orf76, CPE, GCK, BTC, CITED1, CASR, BCAT2, ATPSCKMT, GCG, DDX24, INHA, ARFGEF3, TTC8, LIN7C, TMED6, ALDH1A1, CBX6, UBE2G2, TMOD1, RP13-16H11.9, SERTAD4BP, FXYD2,
SAR1B, GATA5, ELAPOR1, PDX1, AK4P4, SLC7A8, MAP3K13, CFC1, RIMBP2, RALGAPA1, GPX3, GAD2, PTEN, LIPI, FAM174B, RGS20, TCTA, TM4SF4, GPR142, PFKFB2, MAGEE1, CADPS, SEC11C, KCNK16, SSR4,
ENPP2, UGT3A2, ISL1, ZDHHC2, ANKRD40, HADH, TMED4, PEMT, AHCYL1, CRYBA2, HSPE1-MOB4, ZNF582, ECE2, CFC1B, NAA20, ATP6V1G1, CCDC77, TMEM115, TMEM33, THAP5, WFS1, GATA4, SYNGR4, ZNF511, ZNF57,
PRLHR, PAM, ICA1, RNASEK-C17orf49, AMHR2, ETFRF1, AKR1C2, ADGRA1, CTD-2311M21.2, ENPP5, VPS45, PARVB, HEPACAM2, MTMR7, TSPEAR, SMIM1, ZNF209P, TPTE2, KPNA6, RSPH14, ELL2, KCNA5, SERTM1, SCOC, GCLM,
MRPS9, ATRAID, PARM1, TK2, ADCYAP1, MIER1, RAB18, PALS2, CYP11A1, PHACTR2, SSTR3, HLTF, RNASEK, C1orf146, ZNF280B, CYP26A1, ANXA10, ACVR1C, C2CD4A, A1CF, DNLZ, PTPRN2, SKIC3, CD99, IFT70B,
HMGCLL1, EVA1A, GNAZ, VN1R51P, G6PD, DYNLT3, CAMK2N2, SAMD12, TUSC3, FAM76A, IRF2BP2, ENTPD3, CNNM1, PAX7, SLC16A12, BDP1, CNTN4, QPCT, NHLRC3, SLC39A9, FSHR, RHOBTB3, INS-IGF2, TOM1L1, PTS,
EHBP1, CLGN, ZFP92, RDH14, RRAGD, ADGRG2, RP11-325E14.2, CLTRN, SRXN1, SSR1, PHTF2, TPD52, SLC35B1, TMEM176B, FAM27B, SEMA5A, CPEB4, RP11-324H7.1, GRB14, HOOK1, ETNK1, RDX, SERPINA5, SSX2IP, PAK3,
SERPINB9, GC, ARX, WDR31, RP11-385J1.3, NEURL1, HSD3BP4, SDR42E1, RBBP4, RTL9, PSMB5, SIM1, MAPRE1, STAR, TMEM61, HAPLN1, UCN3, ZNF483, TSPYL5, PTGR1, BROX, VN1R48P, TMEM59, RBP4, PRXL2C,
TMEM132D, METTL27, PHKG1, NFE2L2, AKR1C3, LARP4B, SLC25A5P3, MAU2, FEV, ARHGAP1, EDN3, FNIP1, RBBP4P1, MOB1B, EGR1, CDC42BPA, VN1R2, WSB2, EDARADD, TRMT9B, AKR1C1, FAP, GLS, SVIP, COX17
